Organism: Homo sapiens
Source: Harmonizome dataset HMDB Metabolites of Enzymes
Set type: metabolite
Association: protein-metabolite associations by manual literature curation
Measurement: association by literature curation

Genes (34):
APOA1, APOA4, APOA5, APOB, APOC3, APOE, CD36, CEL, CES1, CETP, CPT1A, CPT1B, CPT2, DGAT1, DGAT2, LIPA, LIPC, LIPE, LIPF, LIPG, LPL, MGLL, MOGAT1, MOGAT2, MOGAT3,
MTTP, P4HB, PLB1, PNLIP, PNLIPRP1, PNLIPRP2, PNPLA3, PNPLA4, SLC27A1

Gene set: TG(20:3n6/22:4(7Z,10Z,13Z,16Z)/18:4(6Z,9Z,12Z,15Z))
Link: http://www.hmdb.ca/metabolites/HMDB53911
